# hsa-miR-7974

Organism: Homo sapiens
Source: DIANA-TarBase v9

Targets supported by HITS-CLIP (144):
AP4B1, CREB3L2, CLTC, PEAK1, ENSG00000283782, PCDHA10, PCDHA7, EAF1, SETD2, MRPL58, YAP1, RBM17, FLNB, HSDL1, KBTBD4, PCDHA6, TRAPPC10, LMAN2L, BLTP1, MED13, PSMA4, CTNNBIP1, PCDHA1, PIK3R4, SLX4IP,
PCDHA8, PCDHA9, CRTC3, REXO1, GAPDH, ZNF407, R3HDM1, FLCN, NAP1L1, KLF6, PTK2, RFWD3, KIF21B, TRIP12, NFAT5, FASN, HYOU1, CRTC2, PCDHA5, IL18BP, STK38, TIRAP, ACADVL, FLNA, SEC24B,
PCDHAC2, FOXK2, PARPBP, TASOR2, PATL1, RFT1, PCDHA4, SAR1A, CD164, KCMF1, ADARB1, KDM2A, GOLGB1, SERTAD1, SEC16A, FZD6, QSER1, CSE1L, CSDE1, TRIO, EDIL3, ENSG00000285526, RABEP1, PAFAH1B1, HIF1A,
TRAM1, RAD50, ITCH, RUSC2, PCDHA13, NUMA1, EIF4G1, WAC, AKAP11, ALDOA, CAPRIN1, SMC2, POGZ, ERGIC2, CCDC47, FXYD3, UBASH3B, MSI2, PCDHA11, PCDHA3, TSC2, WRNIP1, UBE3C, CUL1, CTNNAL1,
PALM2AKAP2, HINFP, NUP205, MARK3, GREB1, ITGB4, MOCS3, SP4, ANXA11, RPS23, RBFOX2, LOC112694756, TCTN3, FN1, SSH3, PCDHA2, MTA2, VPS50, RNF168, ENO1, FBRSL1, UBAP2L, DARS2, NCOA6, SRSF11,
MERTK, PAAF1, INO80D, PITPNB, NUCKS1, TSC22D1, TCERG1, PCDHA12, SRRT, RIN2, PIK3R1, PIGS, ENSG00000125695, RPN2, PCDHAC1, AKAP9, FTL, SPRYD7, DNAJA2

Targets supported by HITS-CLIP, PAR-CLIP (9):
CELF1, RAD23B, MDM2, MYH9, POLR3B, ICMT, HSPH1, HACD2, NGLY1

Targets supported by PAR-CLIP (193):
AACS, AAR2, ANAPC16, ANKRD17, ANKRD50, AP3M1, AP3S1, APOL6, ARFGEF1, ATOSA, ATP9A, AUP1, BAZ1A, BAZ2A, BAZ2B, BLOC1S6, C2orf69, C5orf24, CAMSAP2, CASP3, CBX1, CBX3, CCNT2, CCT2, CD200R1,
CDCA7, CDKL5, CERS6, CHD1, CHD7, CHD9, CLPTM1, CNOT4, COPA, COPS3, CRK, CRKL, CUL9, CUX1, CYBRD1, CYTH1, DENND4C, DKC1, DOCK10, DPH1, DPY19L4, E2F7, EIF2AK1, EIF3I, ELK4,
EPB41L4A, ERH, ERI3, ETF1, EXOC4, FBXL4, FERMT2, FYRD1, GALNTL6, GIGYF1, GPATCH8, GTF3C4, H4C1, H4C8, HDAC1, HIPK1, HLA-DPA1, HNRNPLL, ID3, INTS10, IP6K2, KCNK9, KDM5C, KLF9, KMT2E,
LARP1, LRCH1, LRIF1, LUC7L2, LY75, MAN2A2, MAP3K4, MAP7D1, MARS2, MAX, MINDY1, MKI67, MT-CO2, MT-ND5, MTF1, MTF2, MTPN, MYO19, NBEAL1, NCAPD2, NCBP2AS2, NCDN, NDUFA11, NEMF, NFYA,
NOL12, NUP153, OR8G5, PBX1, PCM1, PFN1, PIAS1, PLSCR4, POLR2D, PPP1CC, PPP1R16B, PRC1, PRDX3, PREX1, PSMB4, PTK7, PUM1, PWWP2A, RBBP6, RC3H2, RCSD1, REV3L, RITA1, RNF38, RORA,
RPRD2, RPS6KA3, RUBCN, SACK1G, SAMD9, SENP6, SEPTIN2, SF1, SGCA, SHC1, SIN3A, SLC25A33, SLC30A1, SMAD2, SMAD4, SMC4, SMG1, SMPD4, SNRK, SNX8, SPG11, SPHKAP, SRCAP, SRP54, SRSF7,
STAG2, SUPT6H, SYAP1, SYMPK, TAB2, TCF4, TET3, THOC2, TIAM2, TMED2, TNNI3K, TOP2B, TPD52L2, TPR, TRAF3, TRAF4, TRIB1, TSC22D2, TSPYL1, TTF2, TUBA1B, UBA6, UBE2N, UBTD2, USP22,
USP8, VGLL4, VHL, WDR82, XPR1, ZBED3, ZBTB18, ZBTB20, ZBTB34, ZFP62, ZFP91, ZKSCAN1, ZNF121, ZNF207, ZNF384, ZNF512, ZNF516, ZWILCH
